GO term: G1 to G0 transition
Species: Schizosaccharomyces pombe
Database: Gene Ontology annotations
Description: A cell cycle arrest process that results in arrest during G1 phase, whereupon the cell enters a specialized resting state known as G0 or quiescence.
Identifier: GO:0070314
Synonyms: establishment of cell quiescence; G1/G0 transition
Parent terms: is a cell cycle process
Aspect: biological process
Evidence codes: IMP mutant phenotype

Genes annotated directly (2):
- hri2 (eIF2 alpha kinase Hri2): involved in, IMP PMID:23687372
- gcn2 (eIF2 alpha kinase Gcn2): involved in, IMP PMID:23687372
